# blood microparticle

Organism: Mus musculus
Source: Gene Ontology annotations
Aspect: cellular component
Evidence codes: IBA biological aspect of ancestor; IEA electronic annotation; ISO sequence orthology; ISS sequence or structural similarity

A phospholipid microvesicle that is derived from any of several cell types, such as platelets, blood cells, endothelial cells, or others, and contains membrane receptors as well as other proteins characteristic of the parental cell. Microparticles are heterogeneous in size, and are characterized as microvesicles free of nucleic acids.

Genes annotated directly (8):
- C1ra (complement component 1, r subcomponent A): is active in, IBA
- C1rb (complement component 1, r subcomponent B): is active in, IBA
- C1rl (complement component 1, r subcomponent-like): is active in, IBA
- Fga (fibrinogen alpha chain): located in, ISO
- Fgb (fibrinogen beta chain): located in, ISO; IEA
- Fgg (fibrinogen gamma chain): located in, ISO
- Hp (haptoglobin): is active in, IBA | located in, ISO
- Tgfb1 (transforming growth factor, beta 1): located in, ISS

Further genes annotated to more specific terms (2):
Anxa5, Eng

Identifier: GO:0072562
Synonyms: cell membrane microparticle
Parent terms: is a cellular anatomical structure; part of extracellular region
Child terms with annotated genes: endothelial microparticle (2)
